Organism: Caenorhabditis elegans
Source: GTRD 18.06
Method: at least one ChIP-seq meta-cluster of the factor in the promoter, -1000 to +100 bp from the transcription start site

Bound genes (683):
T28B11.17, 21ur-5867, F15G9.t2, R06C1.4, rps-4, spcs-3, R12E2.13, tub-2, adr-1, epn-1, cct-1, C24H12.4, K10D2.5, ZK678.11, F26F2.7, B0393.12, tif-1A, Y75B8A.23, F25H9.7, C51F7.4, rps-14, F55G7.6, mvk-1, atad-3, rfc-4,
Y71G12B.44, rbg-3, nsf-1, thoc-5, rpa-2, F46G11.t1, Y22D7AL.10, DL2.1, jmjd-4, larp-1, C36E8.11, F25B4.4, C51E3.12, gmeb-1, F57B10.17, nmat-2, drr-2, C40H5.13, C34C12.2, R12C12.6, 21ur-3824, set-4, serp-1.1, C16D9.11, lin-9,
ins-39, sqd-1, W06B11.9, F10E9.4, rps-23, C01G10.7, nduc-2, rps-26, smrd-1, srpr-1.1, Y38F2AR.14, W01D2.8, C09E7.7, K11H12.8, rpl-35, cox-6A, rps-20, fbxl-2, Y62F5A.12, B0432.10, T04C10.7, F01G4.6, rpl-6, C53C7.t2, K04G7.1,
pcn-1, vps-60, clu-1, 21ur-13979, E02D9.1, ubc-9, K08E7.12, B0393.10, unc-76, dld-1, gst-27, rpl-24, C06A5.3, tag-65, 21ur-3718, pfd-1, mics-1, erh-1, lin-46, R12C12.13, F36A2.9, Y43F8C.22, F13D11.9, rbm-39, W03H9.2,
Y65B4BR.10, spat-3, F55A11.1, M02F4.t1, M02F4.t2, D2021.5, W01D2.3, Y105C5A.1272, dnsn-1, F10E9.7, mir-354, vha-8, T23F1.9, pafo-1, ppm-2, mir-5549, F25D1.11, F55G7.t2, cel-1, rps-3A, mog-4, intk-1, 21ur-941, smr-1, T27A3.9,
ahsa-1, Y7A9D.t2, C24H11.2, jmjd-1.2, cmtr-1, cpt-2, T13H2.9, rab-5, F08G2.5, F09E5.11, din-1, C24G6.10, rheb-1, F58A3.6, rps-24, H09I01.2, puf-9, F44E5.4, prp-40, 21ur-10927, cdc-48.1, npp-3, nol-10, Y57G11C.1135, abcf-3,
F48A11.4, ekl-4, C24G6.12, mev-1, mekk-3, rpn-3, rpsa-1, F52D10.7, Y73B6BL.29, T10B5.3, reps-1, C53C7.t1, D1007.20, nhr-255, rbc-2, Y49F6B.2, T26A5.10, bop-1, F17E5.2, cyc-2.1, sls-2.1, sas-4, M163.11, sto-4, F28D1.13,
Y39B6A.37, nipi-3, nurf-1, cept-2, Y38F2AR.16, 21ur-11631, set-21, K08E7.t1, sms-2, R151.11, top-2, wip-1, ile-2, ppm-1.A, K11H12.13, dnj-19, C17C3.22, mex-1, F15G9.9, ndua-8, Y59E1B.5, col-71, C52E4.14, F42A10.5, T28B8.1,
F13H8.2, lgg-2, hlh-11, ddp-1, enu-3.1, ZK899.10, Y17G9B.5, pinn-1, K09A11.t1, ceh-38, ska-3, suco-1, rocf-1, tim-1, F10E9.11, C15C6.t1, Y53F4B.48, ubq-2, rab-18, rpl-7A, uggt-1, unc-85, dnj-28, epg-7, nhl-2,
WBGene00016041, K12H4.5, C34C12.8, F54D5.22, ZK484.9, srh-16, wve-1, W02H3.t1, tmem-107, R01H5.2, bag-1, C37A2.t1, F56F3.10, C15C6.5, Y24D9A.9, tag-340, gsox-1, Y54G2A.68, cap-2, sls-2.4, trap-3, T10B5.4, mir-8186.2, uncp-18, F29B9.11,
syf-2, ZK265.10, R04D3.t3, mec-6, ucr-2.2, sup-35, Y75B12B.12, F08G2.13, F46G11.19, B0348.10, syx-5, smu-1, T23F1.t1, tasp-1, Y18D10A.3, R12C12.8, F01D4.5, rsr-1, C33G3.t2, C33G3.12, vig-1, H01A20.4, cids-2, algn-5, C55A6.10,
lev-9, C24H11.t1, T23F11.10, mig-5, rps-15, anr-58, F44E7.17, F13D12.11, eef-1B.1, Y75B8A.49, M03C11.3, pabp-2, ZK484.10, ZK899.9, F46G11.11, srpa-68, 21ur-3995, F37F2.4, lgg-1, rps-12, R186.8, F16A11.7, enpl-1, snr-4, C49A9.10,
F46G11.t2, rpl-12, cec-5, C24H11.13, C02B4.13, vps-51, Y71H9A.9, T26A8.6, ints-4, cct-8, spk-1, W09D6.t1, F16A11.13, C18E9.5, emb-1, W03F8.4, akap-17A, mom-1, eef-1A.2, F10E9.5, R01H5.t1, prp-8, 21ur-5629, W03C9.5, F58G1.11,
gldi-8, F56A12.8, pde-12, C07H6.2, swsn-7, D1007.22, bath-42, F54D5.18, T27A8.8, F56F3.11, C30C11.14, Y57G11C.5, frg-1, asb-2, C52E4.8, Y97E10C.1, Y7A9D.65, acin-1, K02F3.13, ttc-7, cyn-10, W05B2.8, ZK994.7, malt-1, glit-1,
C08B11.13, F15G9.t1, C06A1.9, nduf-2.2, R186.3, nra-2, C55A6.1, otub-2, ccz-1, rpl-36, Y50D7A.8, F33C8.7, sri-5, ifet-1, T07H6.t2, hsp-3, lin-66, sec-61.B, cnk-1, hex-3, F26F4.14, ntl-2.1, C01C4.5, 21ur-14724, hrpa-1,
DL2.2, K08E7.11, ran-5, sco-1, T04C10.8, mrpl-45, sre-23, W06B11.7, his-37, T10B10.14, F47G6.t1, rps-19, Y82E9BR.27, hsp-1, rpl-3, lpd-9, Y59E1B.t2, set-16, T06C12.16, hst-2, K07D4.2, ubc-6, gpap-1, F38E11.9, Y7A9D.63,
R11.t2, Y119D3B.12, tmed-10, F46B6.15, mir-5595, ZK994.t2, W08E12.7, hat-1, ntl-11, C47E8.4, dot-1.1, hsp-60, C18A11.t1, C42D8.t1, T27A3.12, Y87G2A.1, cdc-6, Y75B12B.11, zwl-1, cebp-1, ced-5, mrps-28, par-2, epg-9, F13D11.13,
pro-1, Y94H6A.3, Y59A8B.24, B0546.4, pqbp-1.2, F32E10.10, btf-1, rab-7, eel-1, czw-1, dad-1, W09D6.t2, npr-23, supr-1, C51F7.3, hsp-110, F26E4.16, mcrs-1, phip-1, F15G9.8, rpl-37A, eif-3.C, F54E7.10, vps-4, C26B2.7,
F02D10.14, cgh-1, K01G5.10, Y39E4B.6, Y25C1A.8, nhr-47, rpr-1, rpl-15, eat-16, F44E5.5, T28B11.18, fust-1, F54C9.14, cox-6B, ruvb-2, szy-20, T23F1.8, K11H12.12, cmk-1, gob-1, mans-3, 21ur-13751, T28B11.1, M163.14, lig-4,
C02F12.t1, scpl-3, C27F2.9, M02F4.12, F36A2.7, imp-2, wbp-4, W09C5.12, R04D3.t2, fbxb-85, C08F8.9, cert-1, W09G10.t1, Y39G8B.2, R11.t3, C08F8.13, xbp-1, aco-2, rsl-24D1, dnj-9, F26E4.14, sec-61.G, T10B10.t1, F54D5.9, pkhm-2,
rae-1, tos-1, F35D2.16, mdf-2, C26C6.12, ucr-2.1, phm-2, ngat-1, ears-2, T23F1.t2, idhb-1, F54H12.9, Y39B6A.43, wshc-2, dnj-14, plrg-1, H09I01.4, R04E5.9, spcs-2, ftt-2, cnnm-2, H41C03.3, Y24D9A.10, rgef-1, bmy-1,
egl-30, dnj-13, pdhk-2, R151.12, Y75B8A.31, 21ur-6749, sup-6, Y54G2A.69, hsp-90, cox-14, WBGene00017915, R144.16, tent-5, rme-4, rps-28, Y82E9BR.30, metl-1, Y87G2A.18, C40H5.t1, rde-4, eef-1A.1, ced-9, ZK678.t1, F56C3.t1, F07A11.15,
sls-2.8, sluh-7, simr-1, pdtf-1, 21ur-12279, F33C8.9, nduf-11, unc-16, nduv-3, mtcu-2, vha-12, sdha-1, W09D6.10, F44E5.14, pqn-71, R11.t1, lin-35, sls-2.2, C29F7.t2, trap-2, F09E5.18, mrg-1, cct-7, egg-5, F44E7.4,
F54E7.11, ipla-6, T28B11.14, misc-1, tre-1, F57A10.2, F25D1.10, fbxb-58, pph-4.1, F54D8.7, D2021.6, hsr-9, kbp-4, atp-1, F56G4.6, cyc-1, Y41D4B.4, dpm-3, mrpl-28, mir-241, Y105C5A.1268, scpr-1, ttll-4, rpl-18A, T10B5.13,
ndk-1, mrps-21, Y71H2AM.20, Y55F3AR.2, T10B10.t2, pbrm-1, W03C9.9, F29A7.4, C30E1.9, C17C3.23, 21ur-11151, cyn-1, pifk-1A, F40B5.2, srpr-2.2, M163.20, fdx-2, iff-2, C14A11.9, cox-5A, sec-3, F39B2.14, ndab-2, F11A10.9, R12E2.18,
spc-1, anr-20, wwp-1, gmps-1, dlc-1, 21ur-10291, ppcd-1, dpy-23, glel-1, K08F11.7, rps-10, C18A11.t2, Y53F4B.47, hmgs-1, Y48A6C.4, C42D8.14, C04A11.t1, lin-53, T26C11.t1, 21ur-1572, lin-54, F37F2.2, LLC1.120, F52D10.12, eelo-2,
Y37B11A.3, F38E11.10, col-72, 21ur-13616, F56A8.10, C18A11.13, ZK899.t1, Y7A9D.62, nrde-2, mif-4, prp-19, nspc-17, cyn-3, Y43B11AR.7, knl-3, usp-39, ztf-7, F20D12.12, C17H12.2, cox-5B, F54C9.12, tomm-20, aka-1, F32D8.13, T28F4.1,
npp-14, Y18D10A.4, haf-3, mir-353, vps-72, Y71G12B.37, C37A2.8, Y82E9BR.3

Factor: row-1 (C2H2-type domain-containing protein)
